GO term: positive regulation of lipopolysaccharide-mediated signaling pathway
Species: Macaca mulatta
Database: Gene Ontology annotations
Description: Any process that activates or increases the frequency, rate or extent of signaling in response to detection of lipopolysaccharide.
Identifier: GO:0031666
Synonyms: positive regulation of lipopolysaccharide-mediated signalling pathway; positive regulation of LPS-mediated signaling pathway; up regulation of lipopolysaccharide-mediated signaling pathway; up-regulation of lipopolysaccharide-mediated signaling pathway; upregulation of lipopolysaccharide-mediated signaling pathway
Parent terms: is a positive regulation of response to biotic stimulus; is a positive regulation of signal transduction; is a regulation of lipopolysaccharide-mediated signaling pathway; is a positive regulation of response to external stimulus
Regulates: positively regulates lipopolysaccharide-mediated signaling pathway
Aspect: biological process
Evidence codes: IBA biological aspect of ancestor; IEA electronic annotation

Genes annotated directly (4):
- CD180 (CD180 molecule): involved in, IEA; IBA
- LY86 (lymphocyte antigen 86): involved in, IBA
- LY96 (lymphocyte antigen 96): involved in, IBA
- SCIMP (SLP adaptor and CSK interacting membrane protein): involved in, IBA; IEA

Genes annotated directly: involved in, IEA (5):
- CD14 (CD14 molecule)
- TRAF6 (TNF receptor associated factor 6)
- PTPN11 (protein tyrosine phosphatase non-receptor type 11)
- PRKCA (protein kinase C alpha)
- BMP6 (bone morphogenetic protein 6)
